Organism: Danio rerio
Source: FishEnrichr
Each entry lists genes linked to the term through PubMed papers that mention both.

signal transduction (GO:0007165): wnt4, cxcl12a, foxi1, gpr132b, snai1b
signal transduction downstream of smoothened (GO:0007227): 192346, ip6k2a, vax2, vax1, arrb2b, dzip1, smo, shha
signal transduction in response to DNA damage (GO:0042770): cacna1c, tp53, foxo3a, atr, vhl
sister chromatid cohesion (GO:0007062): rad21a, runx1, runx3, esco2, nipblb
skeletal muscle atrophy (GO:0014732): noc3l, pgk1, gemin2, smn1
skeletal muscle cell differentiation (GO:0035914): qkia, pax7a, tpm3, dyrk2, atoh8, kif5ba, pax7b, tpcn2
skeletal muscle contraction (GO:0003009): qkia, ttn.2, tpm3, mybpc2b, smyd1b, stac3
skeletal muscle fiber development (GO:0048741): qkia, smyd1a, cyp26b1, tpm3, hspb7, dyrk2, tpcn2
skeletal muscle tissue regeneration (GO:0043403): mylpfa, ddx27, smad4a, pax7a, pax7b
skeletal system morphogenesis (GO:0048705): panx3, gpc4, en1a, ahr2, cyp26b1, smyd5, smad4a
smooth muscle cell proliferation (GO:0048659): itgav, mir145, wif1, ano1a, arhgef7b, itgb8, dcbld2
smoothened signaling pathway (GO:0007224): ppfia1, shha, pdgfra, ptpa, kif7, smo
snRNA (adenine-N6)-methylation (GO:0120049): mt2, her4.2, nr4a2b, nr4a3, mtbl, acd
snRNA metabolic process (GO:0016073): mt2, her4.2, nr4a2b, usb1, nr4a3, mtbl, acd
snRNA processing (GO:0016180): gar1, prpf8, utp4, nop10, rnpc3, slc34a2a, dkc1, tp53
snRNA transcription (GO:0009301): her4.2, snu13b, nr4a2b, usb1, nr4a3, rnpc3, acd
somitogenesis (GO:0001756): 192346, tbx16, mib1, dyrk2, pnrc2
specification of animal organ position (GO:0010159): rargb, 192346, buc, ippk, kif5ba, and2, and1
sphingolipid biosynthetic process (GO:0030148): mir155, s1pr2, elovl7b, gba1, cers2b, s1pr1
sphingolipid catabolic process (GO:0030149): mir155, s1pr2, elovl7b, gba1, cers2b, s1pr1
sphingolipid metabolic process (GO:0006665): mir155, s1pr2, elovl7b, gba1, cers2b, s1pr1
sphingosine biosynthetic process (GO:0046512): enpp2, gna13b, cers2b, grk3, s1pr1, s1pr2
sphingosine metabolic process (GO:0006670): enpp2, gna13b, cers2b, grk3, s1pr1, s1pr2
sphingosine-1-phosphate receptor signaling pathway (GO:0003376): shha, gna13b, spns2, grk3, s1pr1, s1pr2
spinal cord oligodendrocyte cell fate specification (GO:0021530): dla, dld, shha, tcf3a, nkx2.2a, cdkn1ca, fbxw7, notch1a
spinal cord patterning (GO:0021511): vegfaa, rtn4a, flt1, lama1, rtn4b
spindle assembly (GO:0051225): stil, plk1, tp53, aurka, bmb, nusap1, cetn4
spindle organization (GO:0007051): stil, efnb2a, tp53, aurka, epha4a
stem cell population maintenance (GO:0019827): nanos3, ctnnb1, tal1, nanos1, msgn1, mnx1, tbx20, tbx16
steroid hormone mediated signaling pathway (GO:0043401): fshr, vegfaa, lhcgr, nfkb2, gper1, nfkb1
striated muscle cell development (GO:0055002): tbx5a, vegfaa, zbtb16a, dusp6, ddx27, wwtr1
striated muscle contraction (GO:0006941): qkia, tpm3, ppp2r3a, tbx20, nrg1, stac3
swim bladder formation (GO:0048797): cyp1a, ahr2, elovl7b, dio2, cd36
swim bladder inflation (GO:0048798): cyp1a, ahr2, elovl7b, dio3b, dio1, dio2
symmetric cell division (GO:0098725): hoxb1b, thrb, pard3ab, rab11a, adcy1a
sympathetic nervous system development (GO:0048485): hdac1, ret, sema6d, phox2bb, sema6cb, kcnn1b, scn8aa, gdnfa
synapse organization (GO:0050808): panx1a, fosab, entpd1, ctbp2l, ctbp1
synaptic growth at neuromuscular junction (GO:0051124): ache, 192346, cdh2, smn1, snap25a
synaptic vesicle exocytosis (GO:0016079): rapsn, nsfa, ndrg4, 192346, snap25a
synaptic vesicle transport (GO:0048489): 192346, synj1, kif1b, clrn1, ctbp2l, slc17a8, slc17a7a

Collection: GO Biological Process GeneRIF
